# S-nitrosoglutathione reductase (NADPH) activity

Organism: Homo sapiens
Source: Gene Ontology annotations
Aspect: molecular function
Evidence codes: EXP inferred from experiment; IEA electronic annotation

Catalysis of the reaction: H+ + NADPH + S-nitrosoglutathione = NADP+ + S-(hydroxysulfenamide)glutathione.

Genes annotated directly (2):
- AKR1A1 (aldo-keto reductase family 1 member A1): enables, EXP PMID:31649033; IEA
- CBR1 (carbonyl reductase 1): enables, EXP PMID:18826943; IEA

Identifier: GO:0160163
Parent terms: is a oxidoreductase activity, acting on the CH-OH group of donors, NAD or NADP as acceptor
